intracellular pH reduction (GO:0051452)
Homo sapiens, miEAA, GO Annotations indirect mature

microRNAs (215):
hsa-let-7a-5p, hsa-let-7b-5p, hsa-let-7c-5p, hsa-let-7d-5p, hsa-let-7e-5p, hsa-let-7f-5p, hsa-let-7g-5p, hsa-let-7i-5p, hsa-miR-1-3p, hsa-miR-107, hsa-miR-122-3p, hsa-miR-1226-3p, hsa-miR-1226-5p, hsa-miR-1237-5p, hsa-miR-124-3p, hsa-miR-1247-3p, hsa-miR-1249-5p, hsa-miR-1273h-5p, hsa-miR-1286, hsa-miR-1293, hsa-miR-1304-3p, hsa-miR-1307-3p, hsa-miR-1321, hsa-miR-138-1-3p, hsa-miR-140-3p,
hsa-miR-148b-3p, hsa-miR-149-3p, hsa-miR-155-5p, hsa-miR-15a-5p, hsa-miR-1827, hsa-miR-185-5p, hsa-miR-1915-3p, hsa-miR-194-5p, hsa-miR-196a-5p, hsa-miR-196b-3p, hsa-miR-196b-5p, hsa-miR-1976, hsa-miR-204-3p, hsa-miR-218-5p, hsa-miR-2276-3p, hsa-miR-24-3p, hsa-miR-26b-5p, hsa-miR-299-5p, hsa-miR-30b-3p, hsa-miR-30c-1-3p, hsa-miR-30c-2-3p, hsa-miR-3122, hsa-miR-3147, hsa-miR-3155a, hsa-miR-3155b,
hsa-miR-3161, hsa-miR-3163, hsa-miR-3177-3p, hsa-miR-3195, hsa-miR-320e, hsa-miR-34a-5p, hsa-miR-34c-5p, hsa-miR-3529-3p, hsa-miR-3609, hsa-miR-361-5p, hsa-miR-3622a-5p, hsa-miR-363-5p, hsa-miR-3661, hsa-miR-3681-5p, hsa-miR-3689a-3p, hsa-miR-3689a-5p, hsa-miR-3689b-3p, hsa-miR-3689b-5p, hsa-miR-3689c, hsa-miR-3689e, hsa-miR-3689f, hsa-miR-3692-3p, hsa-miR-3692-5p, hsa-miR-377-5p, hsa-miR-3913-5p,
hsa-miR-3942-5p, hsa-miR-421, hsa-miR-4263, hsa-miR-4279, hsa-miR-4284, hsa-miR-4292, hsa-miR-4306, hsa-miR-431-5p, hsa-miR-4316, hsa-miR-4424, hsa-miR-4425, hsa-miR-4433a-5p, hsa-miR-4433b-5p, hsa-miR-4436a, hsa-miR-4458, hsa-miR-4481, hsa-miR-4483, hsa-miR-4488, hsa-miR-449a, hsa-miR-449b-5p, hsa-miR-4500, hsa-miR-4504, hsa-miR-450a-1-3p, hsa-miR-4510, hsa-miR-4530,
hsa-miR-455-3p, hsa-miR-4638-5p, hsa-miR-4640-3p, hsa-miR-4644, hsa-miR-4646-5p, hsa-miR-4648, hsa-miR-4663, hsa-miR-4690-3p, hsa-miR-4697-5p, hsa-miR-4703-5p, hsa-miR-4704-5p, hsa-miR-4726-3p, hsa-miR-4727-3p, hsa-miR-4728-5p, hsa-miR-4735-5p, hsa-miR-4739, hsa-miR-4745-5p, hsa-miR-4747-5p, hsa-miR-4756-5p, hsa-miR-484, hsa-miR-485-5p, hsa-miR-486-3p, hsa-miR-496, hsa-miR-5000-3p, hsa-miR-5003-5p,
hsa-miR-5008-5p, hsa-miR-504-5p, hsa-miR-511-5p, hsa-miR-513b-5p, hsa-miR-516a-3p, hsa-miR-516b-3p, hsa-miR-5196-5p, hsa-miR-526b-5p, hsa-miR-548aa, hsa-miR-548ah-5p, hsa-miR-548ap-3p, hsa-miR-548au-3p, hsa-miR-548az-5p, hsa-miR-548n, hsa-miR-548t-3p, hsa-miR-548t-5p, hsa-miR-549a-3p, hsa-miR-564, hsa-miR-5685, hsa-miR-5692a, hsa-miR-5701, hsa-miR-576-5p, hsa-miR-601, hsa-miR-603, hsa-miR-6071,
hsa-miR-6077, hsa-miR-6086, hsa-miR-6127, hsa-miR-6129, hsa-miR-6130, hsa-miR-6133, hsa-miR-6165, hsa-miR-631, hsa-miR-634, hsa-miR-6513-5p, hsa-miR-6515-5p, hsa-miR-6728-3p, hsa-miR-6731-5p, hsa-miR-6732-3p, hsa-miR-6740-5p, hsa-miR-6741-3p, hsa-miR-6745, hsa-miR-6748-5p, hsa-miR-6756-5p, hsa-miR-6760-5p, hsa-miR-6764-5p, hsa-miR-6766-5p, hsa-miR-6779-5p, hsa-miR-6780a-5p, hsa-miR-6785-5p,
hsa-miR-6788-5p, hsa-miR-6791-5p, hsa-miR-6797-5p, hsa-miR-6799-5p, hsa-miR-6801-5p, hsa-miR-6809-5p, hsa-miR-6832-3p, hsa-miR-6840-3p, hsa-miR-6843-3p, hsa-miR-6846-5p, hsa-miR-6848-3p, hsa-miR-6848-5p, hsa-miR-6849-5p, hsa-miR-6851-3p, hsa-miR-6871-5p, hsa-miR-6873-5p, hsa-miR-6878-5p, hsa-miR-6883-5p, hsa-miR-6884-5p, hsa-miR-6886-3p, hsa-miR-6890-3p, hsa-miR-7106-5p, hsa-miR-7160-5p, hsa-miR-7162-5p, hsa-miR-744-5p,
hsa-miR-769-3p, hsa-miR-7847-3p, hsa-miR-7977, hsa-miR-8070, hsa-miR-8077, hsa-miR-8085, hsa-miR-877-5p, hsa-miR-887-5p, hsa-miR-92a-1-5p, hsa-miR-92a-3p, hsa-miR-92b-5p, hsa-miR-93-3p, hsa-miR-95-5p, hsa-miR-9500, hsa-miR-98-5p
